Phenotype: RNA absent from cell during cellular response to copper ion starvation
Species: Schizosaccharomyces pombe
Database: PomBase single-locus phenotype annotations
Description: A cell phenotype observed in the vegetative growth phase of the life cycle in which the amount of RNA measured in a cell is too low to detect during a cellular response to copper ion starvation. Total RNA or a specific RNA may be affected.
Identifier: FYPO:0004070
Synonyms: RNA absent from cell during cellular response to copper ion starvation during vegetative growth; RNA absent from cell during cellular response to copper starvation; transcripts absent from cell during cellular response to copper ion starvation; undetectable RNA level during cellular response to copper ion starvation
Parent terms: is a RNA absent from cell during vegetative growth; is a decreased RNA level during cellular response to copper ion starvation during vegetative growth

Genes whose perturbation gives this phenotype (1):
- cuf1 (Cu-sensing transcription factor Cuf1): cuf1delta (deletion, transcript expression level) PMID:11274192; cuf1delta (deletion, transcript expression level) PMID:10593913
